# hydrolase activity, acting on ester bonds

Organism: Aspergillus nidulans FGSC A4
Source: Gene Ontology annotations
Aspect: molecular function
Further genes annotated only to more specific terms: 345
Evidence codes: IBA biological aspect of ancestor; IDA direct assay; IEA electronic annotation

Catalysis of the hydrolysis of any ester bond.

Genes annotated directly (1):
- coaT (acetyl-CoA hydrolase ACH1): enables, IDA PMID:18331473

Genes annotated directly: enables, IEA (21):
- AN2528
- AN8748
- ANIA_01792 (SGNH/GDSL hydrolase family protein)
- ANIA_02185 (ribonuclease)
- ANIA_02336 (putative phosphatidylglycerol specific phospholipase C)
- ANIA_02457 (RNA lariat debranching enzyme)
- ANIA_03035 (putative exonuclease)
- ANIA_04048 (TatD family hydrolase)
- ANIA_04055 (acid phosphatase PHOa)
- ANIA_04425 (3'-5'-exodeoxyribonuclease)
- ANIA_04964 (TatD family hydrolase)
- ANIA_05216 (ssDNA endodeoxyribonuclease RAD2)
- ANIA_05930 (SGNH/GDSL hydrolase family protein)
- ANIA_06678 (fanconi-associated nuclease 1)
- ANIA_07142 (protein pacA)
- ANIA_07691 (protein plcB)
- ANIA_08546 (putative phosphatidylglycerol specific phospholipase)
- ANIA_08782 (S-formylglutathione hydrolase)
- ANIA_09442 (SGNH/GDSL hydrolase family protein)
- bst1
- fen1 (multifunctional nuclease RAD27)

Genes annotated directly: enables, IBA (5):
- ANIA_03982 (metallophosphoesterase family protein)
- ANIA_04235 (PGAP3/PER1 family protein)
- ANIA_06064 (isoamyl acetate-hydrolyzing esterase)
- ANIA_07747 (bifunctional triacylglycerol lipase/ester hydrolase)
- ANIA_07801 (alpha/beta hydrolase)

Identifier: GO:0016788
Synonyms: esterase activity
Parent terms: is a hydrolase activity
Child terms with annotated genes: single-stranded DNA endonuclease activity (3); ribonuclease MRP activity (3); exonuclease activity (34); sulfuric ester hydrolase activity (6); enterochelin esterase activity (1); lipase activity (56); thiolester hydrolase activity (21); DNA endonuclease activity, producing 5'-phosphomonoesters (8); DNA endonuclease activity, producing 3'-phosphomonoesters (4); RNA endonuclease activity producing 5'-phosphomonoesters, hydrolytic mechanism (40); double-stranded RNA-specific ribonuclease activity (5); deoxyribonuclease (pyrimidine dimer) activity (1); phosphoric ester hydrolase activity (151); flap endonuclease activity (8); carboxylic ester hydrolase activity (98); versiconal hemiacetal acetate esterase activity (1)
